Organism: Macaca mulatta
Source: Gene Ontology annotations
Aspect: biological process
Evidence codes: IBA biological aspect of ancestor; IEA electronic annotation

Genes annotated directly (2):
- COX7A2 (cytochrome c oxidase subunit 7A2): involved in, IBA
- COX7A1 (cytochrome c oxidase subunit 7A1): involved in, IBA; IEA

Genes annotated directly: involved in, IEA (15):
COX7C, COX7B2, COX7B, COX5A, A0A5F7ZJ50, COX6C, A0A5F8AKN5, COX8C, COX1, LOC696956, COX6A2, C12H2orf69, COX8A, COX4I1, COX4I2

Further genes annotated to more specific terms (72):
- NDUFV1 (NADH:ubiquinone oxidoreductase core subunit V1)
- SDHAF2 (succinate dehydrogenase complex assembly factor 2)
- NDUFC2 (NADH:ubiquinone oxidoreductase subunit C2)
- ND3 (NADH dehydrogenase subunit 3)
- NDUFS6 (NADH:ubiquinone oxidoreductase subunit S6)
- LOC721639 (NADH dehydrogenase [ubiquinone] iron-sulfur protein 2, mitochondrial pseudogene)
- NDUFV3 (NADH:ubiquinone oxidoreductase subunit V3)
- F7GMK9
- NDUFS3 (NADH:ubiquinone oxidoreductase core subunit S3)
- MIMS2 (mitochondrial inner membrane scaffold 2)
- NDUFA11 (NADH:ubiquinone oxidoreductase subunit A11)
- ATP5F1B (ATP synthase F1 subunit beta)
- NDUFS2 (NADH:ubiquinone oxidoreductase core subunit S2)
- NDUFV2 (NADH:ubiquinone oxidoreductase core subunit V2)
- NDUFA12 (NADH:ubiquinone oxidoreductase subunit A12)
- SDHA (succinate dehydrogenase complex flavoprotein subunit A)
- NDUFA8 (NADH:ubiquinone oxidoreductase subunit A8)
- A0A1D5RG69
- SDHD (succinate dehydrogenase complex subunit D)
- A0A5F8AJS7
- SDHC (succinate dehydrogenase complex subunit C)
- LOC707227
- ATP5MG (ATP synthase membrane subunit g)
- ATP5F1C (ATP synthase F1 subunit gamma)
- NDUFS7 (NADH:ubiquinone oxidoreductase core subunit S7)
- ATP5F1D (ATP synthase F1 subunit delta)
- ATP6 (ATP synthase F0 subunit 6)
- A0A5F7Z7D4
- CYC1 (cytochrome c1)
- COX3 (cytochrome c oxidase subunit III)
- A0A1D5RE69
- LOC705178 (cytochrome b-c1 complex subunit Rieske, mitochondrial)
- LOC700087
- COX5B (cytochrome c oxidase subunit 5B)
- ND4 (NADH dehydrogenase subunit 4)
- UQCRB (ubiquinol-cytochrome c reductase binding protein)
- LOC701966 (succinate dehydrogenase cytochrome b560 subunit, mitochondrial)
- F6ZYK2
- SLC25A51 (solute carrier family 25 member 51)
- ND2 (NADH dehydrogenase subunit 2)
- STOML2 (stomatin like 2)
- ATP5ME (ATP synthase membrane subunit e)
- ND4L (NADH dehydrogenase subunit 4L)
- NDUFA10 (NADH:ubiquinone oxidoreductase subunit A10)
- NDUFS8 (NADH:ubiquinone oxidoreductase core subunit S8)
- MT-CO2
- COX2 (cytochrome c oxidase subunit II)
- NDUFB8 (NADH:ubiquinone oxidoreductase subunit B8)
- UQCR11 (ubiquinol-cytochrome c reductase, complex III subunit XI)
- COX7A2L (cytochrome c oxidase subunit 7A2 like)
- UQCRH (ubiquinol-cytochrome c reductase hinge protein)
- NDUFS1 (NADH:ubiquinone oxidoreductase core subunit S1)
- A0A5K1VQ37
- NDUFA7 (NADH:ubiquinone oxidoreductase subunit A7)
- MBD3 (methyl-CpG binding domain protein 3)
- UQCRQ (ubiquinol-cytochrome c reductase complex III subunit VII)
- ATP8 (ATP synthase F0 subunit 8)
- ATP5F1E (ATP synthase F1 subunit epsilon)
- CYCS (cytochrome c, somatic)
- F7G769
- TOPORS (TOP1 binding arginine/serine rich protein, E3 ubiquitin ligase)
- A0A5F7ZTZ8
- NDUFB3 (NADH:ubiquinone oxidoreductase subunit B3)
- LOC711326 (succinate dehydrogenase complex, subunit D, integral membrane protein)
- LOC702309 (succinate dehydrogenase cytochrome b560 subunit, mitochondrial)
- ATP5PF (ATP synthase peripheral stalk subunit F6)
- NDUFB6 (NADH:ubiquinone oxidoreductase subunit B6)
- ND5 (NADH dehydrogenase subunit 5)
- ATP5F1A (ATP synthase F1 subunit alpha)
- NDUFB2 (NADH:ubiquinone oxidoreductase subunit B2)
- NDUFB9 (NADH:ubiquinone oxidoreductase subunit B9)
- CYTB (cytochrome b)

GO term: oxidative phosphorylation
The phosphorylation of ADP to ATP that accompanies the oxidation of a metabolite through the operation of the respiratory chain. Oxidation of compounds establishes a proton gradient across the membrane, providing the energy for ATP synthesis.
Identifier: GO:0006119
Synonyms: respiratory-chain phosphorylation
Parent terms: is a aerobic respiration
Child terms with annotated genes: aerobic electron transport chain (65); ATP synthesis coupled electron transport (70); proton motive force-driven mitochondrial ATP synthesis (16)
